Trichothiodystrophy
Homo sapiens, Orphanet rare diseases and associated genes

A rare, genetic, syndromic hair shaft abnormality disorder characterized by short, dry, sulfur-deficient, brittle hair usually associated with highly variable neuroectodermal manifestations, such as ichthyosis, photosensitivity, and intellectual disability.

Identifier: ORPHA:33364
Parent terms: is a Ectodermal dysplasia syndrome; is a Autosomal ichthyosis syndrome with prominent hair abnormalities; is a Syndromic hair shaft abnormality; is a Rare syndromic intellectual disability without multiple congenital anomalies/dysmorphic syndrome; is a Syndromic genetic cataract; is a Male infertility due to sperm disorder; is a Syndromic cataract

Associated genes (10):
- DBR1 (debranching RNA lariats 1): disease-causing germline mutation(s), PMID:40683339
- GTF2H5 (general transcription factor IIH subunit 5): disease-causing germline mutation(s), PMID:12393803
- MPLKIP (M-phase specific PLK1 interacting protein): disease-causing germline mutation(s)
- GTF2E2 (general transcription factor IIE subunit 2): disease-causing germline mutation(s), PMID:26996949
- ERCC3 (ERCC excision repair 3, TFIIH core complex helicase subunit): disease-causing germline mutation(s), PMID:12393803
- ERCC2 (ERCC excision repair 2, TFIIH core complex helicase subunit): disease-causing germline mutation(s), PMID:12393803
- RNF113A (ring finger protein 113A): disease-causing germline mutation(s), PMID:25612912
- TARS1 (threonyl-tRNA synthetase 1): disease-causing germline mutation(s), PMID:31374204
- CARS1 (cysteinyl-tRNA synthetase 1): disease-causing germline mutation(s), PMID:30824121
- AARS1 (alanyl-tRNA synthetase 1): disease-causing germline mutation(s), PMID:33909043
